# diphosphoinositol polyphosphate catabolic process

Organism: Homo sapiens
Source: Gene Ontology annotations
Aspect: biological process
Evidence codes: IBA biological aspect of ancestor; IDA direct assay

The chemical reactions and pathways resulting in the breakdown of a diphosphoinositol polyphosphate, 1,2,3,4,5,6-cyclohexanehexol with one or more diphosphate groups and multiple monophosphate groups attached.

Genes annotated directly (1):
- NUDT3 (nudix hydrolase 3): involved in, IDA PMID:10585413; IBA

Genes annotated directly: involved in, IBA (4):
NUDT10, NUDT11, NUDT4, NUDT4B

Identifier: GO:0071544
Synonyms: diphosphoinositol polyphosphate breakdown; diphosphoinositol polyphosphate catabolism; diphosphoinositol polyphosphate degradation
Parent terms: is a diphosphoinositol polyphosphate metabolic process; is a inositol phosphate catabolic process
